Phenotype: maxillary barbel
Species: Danio rerio
Database: ZFIN single-gene phenotypes, by affected structure or process
Description: Barbel that is attached to the distal end of the maxilla and that originates on the side of the mouth. Maxillary barbel is paired. Maxillary barbel has considerable range of motion, with contraction and protraction motivated by maxillary blood sinus. The maxillary barbel integument has taste buds. Capable of regeneration.
Identifier: ZFA:0005408
Synonyms: ZMB
Parent terms: is a barbel; is a multi-tissue structure; part of head
Aspect: zebrafish anatomy

Genes whose perturbation gives this phenotype (1):
- dock1 (dedicator of cytokinesis 1): (myelination in peripheral nervous system process quality) dock1<stl145/stl145> ZDB-PUB-250320-1
